# PMC9203705-10.1182-2021014723 bloodbld2021014723-suppl2.xlsx-Supp Table 7-Supplementary Table 7 Top-list Genes Differentially Expressed In CDX2 UBTF ALL Pvalue 10-7 And Log2 Fold Change 3 CDX2

Organism: Homo sapiens
Source: Enrichr library Rummagene transcription factors
Set type: gene sets mined from supplementary tables of open-access papers
Resource: https://rummagene.com/

Genes (104):
ADCY1 ADGRB2 ADGRL3 AKAP12 APBA1 BEND7 CA8 CACHD1 CD34 CD9 CDH13 CDH2 CDH4 CDH7 CDX2 CHRNA3 CLEC11A CLEC4A CNKSR3 COL24A1 COL27A1 CYB5R2 CYGB DAPK1 DENND3
DNAH11 DPF3 EYA4 FAT1 FCGR2A FCGR2B FCGR2C FLT4 FST FSTL4 FSTL5 GRIP1 HMGA2 IGF2BP2 IGF2BP3 IGLL1 IGLL5 IL12RB2 KCNK3 KIAA1549 KIAA1549L LAMP5 LGR5 LIMCH1 LRRN1
MDGA1 MECOM MEGF11 MEIS1 MPPED2 NPNT NPR3 OVCH2 PALM PCDH10 PCDH17 PDGFC PHYH PLCB4 PLD5 PLXNA2 POU4F1 PPP1R14C PPP1R9A PREX2 PTGDR PTK7 PTPRG PTPRK PYGO1
RAB34 RBM24 RGMB SDK1 SEMA6A SETBP1 SHANK1 SLC16A9 SLC4A8 SLIT2 SLITRK4 SNX25 SPON1 SPRY2 TFPI THSD7A TINAGL1 TMPRSS15 TP73 TSPYL5 TUSC3 UCHL1 XKR4 ZNF107 ZNF208
ZNF532 ZNF729 ZNF91 ZNF99

Study: PMC9203705
